# PMC4918286 F1

Organism: Homo sapiens
Source: Enrichr library PFOCR Pathways 2023
Set type: genes read from a pathway figure of a published paper
Resource: https://pfocr.wikipathways.org/

Genes (16):
LATS1, RASSF6, AJUBA, TAFAZZIN, PAX3, APP, TBX5, LATS2, NF2, RUNX2, CCN2, MST1, FRMD1, BIRC5, AREG, SAV1

Study: PMC4918286
